Organism: Homo sapiens
Source: Gene Ontology annotations
Aspect: biological process
Evidence codes: IBA biological aspect of ancestor; IGI genetic interaction; IMP mutant phenotype

Genes annotated directly (8):
- DNMT3A (DNA methyltransferase 3 alpha): involved in, IGI with RNAcentral:URS00008121D0_9606 PMID:23435381
- EZH2 (enhancer of zeste 2 polycomb repressive complex 2 subunit): involved in, IGI with RNAcentral:URS00008121D0_9606 PMID:23435381
- HNRNPK (heterogeneous nuclear ribonucleoprotein K): involved in, IMP PMID:25843628
- HNRNPU (heterogeneous nuclear ribonucleoprotein U): involved in, IMP PMID:25843628
- PARTICL (promoter of MAT2A antisense radiation-induced circulating long non-coding RNA): involved in, IMP PMID:25900080; IMP (part of cellular response to ionizing radiation) PMID:25900080
- PTENP1-AS (PTENP1 antisense RNA): involved in, IMP (has input PTEN) PMID:23435381
- SPEN (spen family transcriptional repressor): involved in, IMP PMID:25843628
- XIST (X inactive specific transcript): involved in, IMP PMID:25843628

Genes annotated directly: involved in, IBA (4):
- NRDE2 (NRDE-2, necessary for RNA interference, domain containing)
- ZNFX1 (zinc finger NFX1-type containing 1)
- ARB2BP (ARB2 family member B, pseudogene)
- ARB2A (ARB2 cotranscriptional regulator A)

Further genes annotated to more specific terms (16):
DDX4 TDRD5 PIWIL1 DNMT3L PIWIL4 TDRD1 MAEL TDRD3 SPOCD1 SPIN1 PIWIL2 TDRD12 TDRD9 FKBP6 C19orf84 MOV10L1

GO term: regulatory ncRNA-mediated heterochromatin formation
A heterochromatin formation-based gene silencing process mediated by a regulatory non-coding RNA molecule that occur before the beginning of trancription.
Identifier: GO:0031048
Synonyms: ncRNA-mediated heterochromatin formation; RNA interference-like chromatin silencing; RNA-dependent heterochromatin formation; RNA-mediated chromatin silencing; RNA-mediated transcriptional silencing; RNAi-directed chromatin silencing
Parent terms: is a regulatory ncRNA-mediated gene silencing; is a heterochromatin formation
Child terms with annotated genes: piRNA-mediated heterochromatin formation (16); siRNA-mediated heterochromatin formation (1)
